ZNF454 human tf ARCHS4 coexpression
Homo sapiens, Enrichr library ARCHS4 TFs Coexp

Set type: genes whose expression correlates most with the named gene across public RNA-seq samples
Resource: http://amp.pharm.mssm.edu/archs4

Genes (299):
ABC13-47488600E17.1, ABCB9, AC005176.2, AC009060.2, AC010287.1, AC108868.3, ACTG1P11, ACTG1P2, ACTL6B, ACTR6, ADAMTSL5, ADGRD2, AKAP7, AL353898.1, AL354828.2, AMD1P4, AMN1, ANAPC13, ANGPT2, ANGPT4, ANKRD26, ANKRD30B, ANKRD62, AP006285.1, AP006285.2,
AQP6, ARX, ATAT1, ATL1, BEST3, BEX1, BLCAP, BTF3L4, C18orf32, C1orf167, C2orf81, CALM2, CCDC144CP, CCDC90B, CD200, CDH12, CDH2, CDH8, CEP15, CEP170P1, CFAP97D1, CHRNA7, CRMP1, CRX, CTC-281F24.3,
CTC-338M12.13, CTD-2547L16.3, CTNNA2, CXADR, CYP3A43, DCTN6, DLX1, DLX2, DLX5, DLX6, DNAJB9, DNAJC18, DPF1, DPYSL5, DYNC2LI1, EIF1B, ELAVL4, ETFBKMT, F2RL3, FAM110B, FAM133DP, FAM177A1, FAM221A, FAM241B, FAUP2,
FAXC, FER1L5, FEZ1, FNBP1L, FNTAP2, FXYD6, GABPB2, GABRA2, GABRA3, GABRG2, GAD1, GDAP1, GDAP1L1, GNG2, GPRASP2, GRIA1, GRIA4, GSTA4, GTF2IRD2P1, HDAC2, HSDL1, HSF2, IARS2P1, IFT81, INA,
IP6K2, ITFG1, IZUMO2, JAKMIP2, JPT1, KB-1980E6.2, KCND3, KCNJ5, KIF6, KLC1, KLHL7, KLHL9, KRT42P, LDHBP1, LINC02210, LINC03042, LRFN5, LRMDA, LRRC36, MACROH2A2, MAGED1, MAGED4, MAGED4B, MAGEH1, MAP2,
MDS2, MEAF6, MED17, MED19, MISO1, MORN3, MORN4, MOV10L1, MTND1P10, MTSS1, MYADML, NAP1L3, NARF, NCBP2, NME6, NMT2, NOL4, NOS2P3, NOVA1, NPAP1P2, NPFFR1, NRCAM, NREP, NRXN3, NXPH1,
OR7D2, PABIR3, PAFAH1B3, PAIP2, PCDHA10, PCDHA9, PCDHB1, PCDHB18P, PCDHB2, PCDHB9, PCDHGA8, PDCD6IPP2, PDS5B, PHYHIPL, PIK3R3, PITHD1, PJA1, PMCHL1, PNMA8A, POLN, POMK, POU3F4, PPP5D1P, PRPSAP2, PRR19,
PSPHP1, PXYLP1, RAB2A, RAB3IP, REEP1, RHBG, RIMKLB, RP1-217P22.2, RP11-17M15.2, RP11-208P4.1, RP11-217O12.1, RP11-286N22.8, RP11-307A17.2, RP11-342L8.2, RP11-346M5.1, RP11-365F18.3, RP11-403B2.10, RP11-570L14.1, RP11-586D19.1, RP11-599B13.6, RP11-820K3.3, RP5-1000K24.2, RP5-1198O20.5, RPL23AP53, RTN1,
RTN3, RUNDC3B, SERINC1, SLC16A14, SLC30A2, SLITRK1, SNTG1, SOX11, SOX4, SOX6, SP4, SP9, SPINK9, SRGAP3, SRP9, SRSF12, ST8SIA2, STMN1, SUCLA2P1, SVOP, TAOK3, TARS3, TBCK, TCF4, TERF2IP,
TET1P1, THAP6, TLCD3B, TM2D3, TMC7, TMEM105, TMEM167A, TMEM213, TMEM35A, TMEM68, TRAPPC11, TRIM73, TRO, TSPAN10, TTC3, TUBA1A, TUBB2A, TUBB2B, TUBB2BP1, TVP23C, UBA52P5, UBE2D3, UNGP1, UQCC6, UQCRHL,
USHBP1, USP11, VDAC1P3, VMAC, VSTM2A, VTA1, WASF1, WSB1, YWHAQ, YWHAQP5, ZBTB8B, ZC4H2, ZFP37, ZNF221, ZNF250, ZNF251, ZNF268, ZNF280C, ZNF300, ZNF345, ZNF382, ZNF426, ZNF43, ZNF431, ZNF512,
ZNF540, ZNF558, ZNF564, ZNF583, ZNF606, ZNF610, ZNF627, ZNF674, ZNF681, ZNF682, ZNF702P, ZNF708, ZNF713, ZNF714, ZNF716, ZNF737, ZNF738, ZNF791, ZNF793, ZNF821, ZNF843, ZNF891, ZNF99, ZSCAN9
